Organism: Bos taurus
Source: Gene Ontology annotations
Aspect: biological process
Evidence codes: IEA electronic annotation

Genes annotated directly (1):
- SLC25A44 (solute carrier family 25 member 44): involved in, IEA

Further genes annotated to more specific terms (73):
TLE3, ADRB1, IL18R1, ZNF423, FGF21, FOXC2, SMARCA4, ALPL, GPR3, OGT, ESRRG, ADIPOR2, ARRDC3, PTH2R, IRF4, NOTCH1, APPL2, JAK2, HCRT, TSHR, OXT, ACTN3, PLCL1, QKI, IL15,
ABHD6, LGR4, GRB10, ADAMTS5, PDGFC, FLCN, ACOT11, FABP5, NOVA2, PHOX2B, PLCL2, SYK, ELOVL3, ADAM17, KSR2, CEBPB, UCP2, LEPR, RB1, ACHE, TRPM8, UCP3, LAMA4, STK11, ADRB2,
ZNF516, GNAS, LEP, STAT6, ELOVL6, UCP1, KDM1A, PGAM5, DYNC1H1, CNOT3, FABP4, GJA1, CMKLR1, CPT2, HDAC3, IL13, GATM, CIDEA, LETMD1, KDM6B, DBH, OXTR, NR1H3

GO term: regulation of cold-induced thermogenesis
Any process that modulates the frequency, rate or extent of cold-induced thermogenesis.
Identifier: GO:0120161
Parent terms: is a regulation of multicellular organismal process
Regulates: regulates cold-induced thermogenesis
Child terms with annotated genes: positive regulation of cold-induced thermogenesis (49); negative regulation of cold-induced thermogenesis (24)
